Disease: autosomal recessive nonsyndromic deafness 76
Species: Rattus norvegicus
Database: Rat Genome Database disease ontology annotations
Description: An autosomal recessive nonsyndromic deafness that is characterized by prelingual onset with high frequency, progressive hearing loss and has material basis in mutation in the SYNE4 gene on chromosome 19q13.
Identifier: DOID:0110524
Synonyms: autosomal recessive deafness 76; AUTOSOMAL RECESSIVE NONSYNDROMIC HEARING LOSS 76; DFNB76; SYNE4-RELATED CONDITION; SYNE4-RELATED HEARING LOSS
Parent terms: is a autosomal recessive nonsyndromic deafness
Evidence codes: ISO sequence orthology

Genes annotated directly (1):
- Syne4 (spectrin repeat containing nuclear envelope family member 4): ISO from OMIM; ISO from ClinVar PMID:23348741
